# synapse assembly (GO:0007416)

Organism: Drosophila melanogaster
Source: FlyEnrichr library GO Biological Process 2018
Set type: genes annotated to a Gene Ontology biological process

Genes (24):
Adf1 AGO1 aPKC baz caps comm drl Fmr1 Gad1 Got2 Gs2 lbm LIMK1 Liprin-alpha mtg nej Nos Nrx-1 par-6 pros Prosap Sema1a TBPH Tl
